# symbiont entry into host cell

Organism: Bos taurus
Source: Gene Ontology annotations
Aspect: biological process
Evidence codes: IEA electronic annotation; ISS sequence or structural similarity

The process by which a symbiont breaches the plasma membrane or cell envelope and enters the host cell. The process ends when the symbiont or its genome is released into the host cell.

Genes annotated directly (3):
- ZNF639 (zinc finger protein 639): involved in, ISS in interaction with taxon 11786; IEA
- HYAL2 (hyaluronidase 2): involved in, ISS
- SMPD1 (sphingomyelin phosphodiesterase 1): involved in, ISS; IEA

Genes annotated directly: involved in, IEA (27):
SLC20A2 AVPR1B NECTIN1 GRK2 AGTR1 XPR1 GPR15 SLC7A1 CLEC5A CLEC4G DAG1 LRP1 VLDLR CD4 ILF3 LRP4 CLDN9 NPC1 CLDN1 ACE2 NECTIN3 TYRO3 NRP1 NECTIN4 CLDN6
EPS15 MYH9

Further genes annotated to more specific terms (6):
SIGLEC1, RNASEK, TPCN2, CAV2, TPCN1, PIKFYVE

Identifier: GO:0046718
Parent terms: is a symbiont entry into host; part of viral life cycle
Child terms with annotated genes: receptor-mediated endocytosis of virus by host cell (6); endocytosis involved in viral entry into host cell (7)
